Organism: Macaca mulatta
Source: Gene Ontology annotations
Aspect: biological process
Evidence codes: IEA electronic annotation

Genes annotated directly (1):
- SHISA6 (shisa family member 6): involved in, IEA

GO term: excitatory chemical synaptic transmission
Synaptic transmission that results in an excitatory postsynaptic potential.
Identifier: GO:0098976
Parent terms: is a chemical synaptic transmission
